# MP_INCREASED_GONADAL_FAT_PAD_WEIGHT

Organism: Mus musculus
Source: MSigDB 2026.2.Mm, Mammalian Phenotype Ontology

greater than average weight of the encapsulated adipose tissue associated with the ovaries or testes

Members (31):
- Fgf21 (fibroblast growth factor 21)
- Wdr13 (WD repeat domain 13)
- a (nonagouti)
- Gpr45 (G protein-coupled receptor 45)
- Oma1 (OMA1 zinc metallopeptidase)
- Tmem18 (transmembrane protein 18)
- Cyp19a1 (cytochrome P450, family 19, subfamily a, polypeptide 1)
- Pnpla2 (patatin-like phospholipase domain containing 2)
- Lep (leptin)
- Mfap2 (microfibrillar-associated protein 2)
- Atxn2 (ataxin 2)
- Insig1 (insulin induced gene 1)
- Ehd2 (EH-domain containing 2)
- Csf2 (colony stimulating factor 2 (granulocyte-macrophage))
- Akr1b7 (aldo-keto reductase family 1, member B7)
- Esr1 (estrogen receptor 1 (alpha))
- Gpr12 (G-protein coupled receptor 12)
- Npy1r (neuropeptide Y receptor Y1)
- Pyy (peptide YY)
- Pon3 (paraoxonase 3)
- Il1r1 (interleukin 1 receptor, type I)
- Selenom (selenoprotein M)
- Leprot (leptin receptor overlapping transcript)
- Aqp7 (aquaporin 7)
- Cspg4 (chondroitin sulfate proteoglycan 4)
- Slc30a5 (solute carrier family 30 (zinc transporter), member 5)
- Mmp19 (matrix metallopeptidase 19)
- Aida (axin interactor, dorsalization associated)
- Ppara (peroxisome proliferator activated receptor alpha)
- Lepr (leptin receptor)
- Pomc (pro-opiomelanocortin-alpha)

Exact source: MP:0009285
